Disease: 46,XX sex reversal 5
Species: Homo sapiens
Database: Alliance of Genome Resources disease annotations
Description: A 46,XX sex reversal that is characterized by genital virilization in 46,XX individuals, associated with congenital heart disease and variable somatic anomalies including blepharophimosis-ptosis-epicanthus inversus syndrome and congenital diaphragmatic hernia and that has material basis in heterozygous mutation in the NR2F2 gene on chromosome 15q26.
Identifier: DOID:0080943
Synonyms: SRXX5
Parent terms: is a autosomal dominant disease; is a 46,XX sex reversal
Evidence codes: IAGP association of genotype and phenotype

Associated genes (1):
- NR2F2 (nuclear receptor subfamily 2 group F member 2): implicated, IAGP
